Stenocranius gregalis: curated Gene Ontology annotations
Source: UniProt-GOA
Evidence codes: ISS sequence or structural similarity

mitochondrial inner membrane (cellular component, GO:0005743)
- MT-CYB (Cytochrome b): located in, ISS
